Organism: Rattus norvegicus
Source: Rat Genome Database disease ontology annotations
Evidence codes: ISO sequence orthology

Genes annotated directly (2):
- Cdkn1a (cyclin-dependent kinase inhibitor 1A): ISO PMID:17238970
- Tp53 (tumor protein p53): ISO PMID:17238970

Further genes annotated to more specific terms (1):
- Il10 (interleukin 10)

Disease: Lip Neoplasms
Tumors or cancer of the LIP.
Identifier: DOID:9007400
Synonyms: Lip Neoplasm
Parent terms: is a Mouth Neoplasms; is a lip disease
Child terms with annotated genes: lip cancer (1)
